Plasmodium falciparum T4/Thailand: curated Gene Ontology annotations
Source: UniProt-GOA
Evidence codes: ISS sequence or structural similarity

cytoplasm (cellular component, GO:0005737)
- CSP (Circumsporozoite protein): located in, ISS

plasma membrane (cellular component, GO:0005886)
- CSP: located in, ISS
